mild variant of maple syrup urine disease
Saccharomyces cerevisiae S288C, Alliance of Genome Resources disease annotations

A maple syrup urine disease characterized by increased plasma levels of branched-chain amino acids (BCAA) apparent at birth that has material basis in homozygous mutation in the PPM1K gene on chromosome 4q22.

Identifier: DOID:0061205
Synonyms: maple syrup urine disease, mild variant; PPM1K-RELATED CONDITION
Parent terms: is a autosomal recessive disease; is a maple syrup urine disease
Evidence codes: IEA electronic annotation

Associated genes (1):
- PTC6 (type 2C protein phosphatase PTC6): implicated via orthology, IEA based on PPM1K (Hsa), Ppm1k (Mmu)
